Organism: Homo sapiens
Source: miEAA, miRTarBase mature

microRNAs (13):
hsa-miR-6864-3p, hsa-miR-4504, hsa-miR-6827-3p, hsa-miR-4701-3p, hsa-miR-6776-5p, hsa-miR-340-3p, hsa-miR-6736-5p, hsa-miR-3672, hsa-miR-5586-3p, hsa-miR-873-3p, hsa-miR-6742-3p, hsa-miR-661, hsa-miR-1262

microRNA set: CNTN4
